Daubentonia madagascariensis: curated Gene Ontology annotations
Source: UniProt-GOA
Evidence codes: ISS sequence or structural similarity

mitochondrial inner membrane (cellular component, GO:0005743)
- MT-ND4L (NADH-ubiquinone oxidoreductase chain 4L): located in, ISS
- MT-CYB (Cytochrome b): located in, ISS
- MT-CO2 (Cytochrome c oxidase subunit 2): located in, ISS

nuclear periphery (cellular component, GO:0034399)
- MSX1 (Homeobox protein MSX-1): is active in, ISS

nucleus (cellular component, GO:0005634)
- MSX1: located in, ISS

respiratory chain complex I (cellular component, GO:0045271)
- MT-ND4L: part of, ISS

respiratory chain complex IV (cellular component, GO:0045277)
- MT-CO2: part of, ISS

NADH dehydrogenase (ubiquinone) activity (molecular function, GO:0008137)
- MT-ND4L: enables, ISS

cytochrome-c oxidase activity (molecular function, GO:0004129)
- MT-CO2: enables, ISS; contributes to, ISS

transcription cis-regulatory region binding (molecular function, GO:0000976)
- MSX1: enables, ISS

inner ear development (biological process, GO:0048839)
- MSX1: involved in, ISS

negative regulation of gene expression (biological process, GO:0010629)
- MSX1: acts upstream of, ISS

negative regulation of odontoblast differentiation (biological process, GO:1901330)
- MSX1: involved in, ISS

nose development (biological process, GO:0043584)
- MSX1: involved in, ISS

positive regulation of cell cycle (biological process, GO:0045787)
- MSX1: involved in, ISS

positive regulation of odontogenesis (biological process, GO:0042482)
- MSX1: involved in, ISS

regulation of odontogenesis (biological process, GO:0042481)
- MSX1: involved in, ISS

roof of mouth development (biological process, GO:0060021)
- MSX1: involved in, ISS
